Organism: Xenopus laevis
Source: Alliance of Genome Resources disease annotations
Evidence codes: IEA electronic annotation

Associated genes (1):
- cfap70.L (cilia and flagella associated protein 70 L homeolog): implicated via orthology, IEA based on CFAP70 (Hsa)

Disease: spermatogenic failure 41
A spermatogenic failure characterized by oligozoospermia and multiple morphologic abnormalities of the flagella that has material basis in homozygous or compound heterozygous mutation in the CFAP70 gene on chromosome 10q22.2.
Identifier: DOID:0111912
Synonyms: SPGF41
Parent terms: is a autosomal recessive disease; is a spermatogenic failure
